# penis (part 2 of 3)

Organism: Sus scrofa
Source: TISSUES (Jensen lab), experiments channel; confidence from 1 to 5
Aspect: BrendaTissueOBO

A male organ of copulation that in male mammals including humans usually functions as the channel by which urine leaves the body.

Genes annotated directly: confidence 0, Array, continued:
ZNF25, AEN, HGF, LOC110258087, NIPAL4, A0A287BQ31_PIG, WDR25, LOC100623999, FRMD8, GRK7, ADPGK, OR6P1, PLPP6, ZWILCH, ELMO3, DUSP28, GPRC6A, ARSB, C8G, DTWD1, TRAIP, CASS4, CCNYL1, CHST7, RBM15B,
CDH23, STOML2, MIR324, GPR153, ZNF831, TAF3, PAQR3, PIH1D1, LOC100156611, ERI2, PLAC8, E4F1, NR5A1, PTH2R, SMPDL3B, PCLO, C1RL, DHX29, LOC100514671, ABCA1, LOC100628183, LHX6, ERICH3, PRICKLE3, G6PC3,
FSTL5, LOC100154405, SLC29A4, NCKAP1L, ALG2, CLEC11A, RAPGEF4, BARD1, MTERF1, GALNT9, AGTR1, ECHS1, NDUFAF1, AP3M2, CEP43, KRT75, VIPR1, PBX3, FASTKD3, DMRTA2, PLEKHS1, SERTAD1, METTL4, F1RXJ3_PIG, SIX1,
GLMP, LDLRAD2, COX15, ZNG1, PJA1, STC1, WFDC3, MICU3, ENTR1, SNX11, SLC25A40, SGSM2, GATA2, GNL3, MYLK, UTP3, ZNF268, PNKP, ADCY3, MCM3, GAPVD1, MTHFD2, TSR3, AKAP17B, FAM53C,
PLAUR, SEMA3G, LOC100153913, CUEDC1, CLIC5, PPOX, GFI1B, CHRNB1, ERBB3, TMEM129, CSNK1G2, KCTD7, LOC100524873, SLC9A2, NLRC3, CLDN7, IKBKG, TLCD1, PCCA, MTRR, PTH2, MAD2L2, GPR37, NPHP1, LOC110259265,
LOC100513863, PHF13, LOC100512174, SHE, NDUFAF7, MOK, FRMD1, DGAT1, TMEM132B, KCNG2, RGS2, GOT1, RNF26, UNC80, LOC100524016, DPP6, CRELD2, LOC100152873, GDF2, ROBO4, DGKZ, NTM, ACOT6, OGG1, RUNX2,
YKT6, PIGQ, IGFALS, CCT8L2, TACO1, LNPEP, GP2, STXBP1, EXO5, TTPAL, HIBCH, FRMPD2, ALDH5A1, NUDCD3, ERN1, LOC110256581, RASA3, OSGEPL1, IL25, E2F5, ASXL3, HOXA4, MINDY3, ZNF146, PAQR4,
RAB29, EIF2AK2, OR51E1, INTS5, A0A5G2QQM5_PIG, VTI1B, ADAM8, TAF1B, HOXC13, TRIM13, TYRO3, TAFA3, MRPS5, MYEF2, GGA3, NPC1, HEPH, RINL, ADAM15, AK5, LRIF1, DAPK1, TMEM107, PIDD1, SESN2,
LOC100519506, CLCF1, PREPL, GALNT16, LOC100621771, RBPMS, ZNF185, RANGRF, HMOX1, VENTX, SFSWAP, C2orf73, ZFYVE26, SLC35E4, LOC100512945, SULF1, OSBPL1A, INTS4, USP35, SAMD14, SCAND1, HECTD3, SCO2, NUP35, IZUMO1R,
NDUFA10, FSD1L, MTERF3, IGSF8, MIR1285, RIMS2, HNMT, DCX, CYP2U1, MED10, ZNF26, EVI2B, GPR176, SUGCT, SRM, TTF2, NSRP1, CYP4A24, DIS3L, TSPAN7, LRIT2, UNC13D, DNAJC21, MYCT1, KIF17,
TNFAIP8, TNXB, NOL4, CDADC1, NKAIN1, SLC66A3, MANSC4, UROD, NEFL, AOC1, GGT5, NDUFB11, MGAM2, ADRA1B, TTF1, LOC100154959, REL, SBF1, BDKRB2, TFPT, L3MBTL3, WNT9B, STK26, PCMT1, THAP12,
OCIAD2, LOC100738083, LTV1, ZKSCAN4, TCF23, HMBS, TMEM128, NOS1AP, EFR3B, TRIP6, DARS1, ISX, NUP42, WARS2, ESRRG, CPS1, SCAMP5, SLC35E2, RPA1, TMEM266, ZSCAN31, WASF3, IL36R, LMO7, NDUFB6,
SYT13, CLASRP, MROH6, BRINP3, NPSR1, PSMD8, PDE1B, QSOX1, PAK3, SCML2, TMEM51, UIMC1, KATNIP, CEP41, MON1B, UTP25, LOC100516631, LMBRD1, FOLH1B, MIR146B, CDKN2C, TAF1A, TOMM40, ASB15, DHTKD1,
BLOC1S5, PLK1, CARD19, CCDC61, TMEM204, TMEM150C, XCR1, CYB561D1, MOCS3, GGACT, LOC100158011, UBE2G2, PYROXD2, PCSK4, POLDIP2, NLGN1, OTUD6B, NEK3, P2RX6, SLITRK6, LOC100518622, SLC19A2, PKD2L1, MED7, LRP8,
NEIL3, STING1, PARD6B, CD248, OTOS, DECR2, PPME1, MAPK4, FAM170B, ZFAND2A, GSE1, ZDHHC15, MED8, MAN1C1, SLC6A4, NKX2-8, CCDC68, TTC9, SH2D6, SPATA17, ART1, RIPOR1, HNRNPLL, F1S975_PIG, ZNF582,
PXDC1, SLC33A1, ZNF23, A0A287BS73_PIG, C1orf56, DOLPP1, CLEC2B, PIM1, RASSF1, PTOV1, GNA14, RCL1, ZIC3, MMP19, LMX1B, NLRP7, CTNNBIP1, PHTF1, TMEM239, NUF2, FOXJ1, EEF2K, CNGA2, SOAT1, BCORL1,
WDR46, ALOX5AP, I3L7K4_PIG, LETM1, LOC100739490, ACE, L3MBTL2, TG, OTX1, SEC61G, URM1, LOC100518301, QRFPR, ST14, TAF8, ZNF2, RUMY1, ACKR2, PLEKHB1, HOXB6, NPTX1, TSEN2, AP4S1, NCKAP5, COMMD8,
GCLM, THG1L, ORAI1, SLC25A47, PGAM2, STARD5, CPSF4, CENPK, FUBP3, I3LFU3_PIG, ACKR1, PCYOX1L, CORO2A, KCNS3, NECTIN2, TBC1D17, LOC110258855, TENT5B, IL1B2, LRP11, PDE7B, OLFML1, STEAP4, COMMD6, WDR77,
POLR2H, SLC24A4, LOC100622415, TMEM229B, C11orf80, USP47, INHBA, ARHGAP45, CCM2, LEMD2, TEX44, ADORA2A, LOC100516084, KLHDC9, NKG7, GNPAT, DIO3, DRAM2, CD200, ATG14, SPNS1, CEACAM16, CTBP2, SPATA2L, QPCTL,
MIR187, FAM20C, FAM131C, ZDHHC23, THUMPD2, LGI3, SLC16A14, CASR, STRBP, TMEM222, ZMAT3, PRKCZ, DZIP3, CISD3, ADGRB2, UPP1, ASAH2, SLC37A1, PMEPA1, DYRK2, FABP5, STK32A, LOC100520992, CDC25A, NOL10,
A0A287BRI2_PIG, GLI1, CIDEA, KCNJ11, FEM1C, LOC100523913, ADPRH, LPIN1, LRP12, CEP85L, C5H22orf23, PTPN21, SLC2A11, ABAT, GZMM, FTH1, ATG16L1, AHSG, KIAA1328, RAB3B, LARP6, DCLRE1C, GEM, TBX18, F1RI37_PIG,
TOR1AIP2, AXIN2, MTARC1, GDAP1, ID1, AADAT, DNAL4, TMEM106A, FAM76B, PRSS16, PCP4L1, EVC, MOB4, LANCL1, BLOC1S1, GRAMD1B, TLR9, KBTBD3, RTRAF, TTC7A, LMCD1, A0A287AW63_PIG, FBXL6, UNC50, NUP210,
I3LND9_PIG, LOC110255204, NFATC2IP, CIAPIN1, RRH, SPATA18, FCSK, LOC100515784, MACROH2A2, OXNAD1, LOC100517649, OXSM, SCUBE1, ELP5, ENTREP2, GGT1, LOC100515044, CCDC15, MAP1LC3A, NDUFA8, INF2, MYBBP1A, LOC100624136, G2E3, NSD1,
UQCRFS1, PPTC7, LIPM, CTRL, JADE1, NGB, CARNMT1, KTN1, DHX36, CNIH3, EPHX3, CCDC146, C11orf54, SPRTN, S1PR3, UACA, NCBP2, SPG21, PSMA3, FGD5, CHMP6, CPNE5, SGCG, AMER1, KCTD10,
SH3GLB2, LOC100525053, CHRNA9, SLC15A2, ADK, SMPD3, CLDN23, CHD7, ZNF512, AGMO, ECHDC3, DDX20, GPR83, GLMN, PSD3, TIMP4, SLC16A9, C12orf65, BLVRA, MGAT4C, ARF3, FAM199X, ANKMY2, METAP1D, RHOU,
LOC100152475, WHAMM, PHYHD1, TMEM40, NDUFAF2, MIR181C, XRCC6, CACNA1G, ACAT1, KLHL1, BCAS4, POLR3F, TMEM151B, MR1, AK2, PPP1R3G, ADNP2, GUCD1, PLCD1, OR6V1, DNAJB12, VPS11, SCN8A, GPR15, FUT2,
EVL, ADHFE1, INSYN2A, DIPK1A, DUSP5, ACE2, POLE3, GDAP1L1, ABRACL, TCEAL4, SAE1, SEC61A2, CALHM2, TRIB1, SLC4A1AP, ZNF451, AP5M1, SEZ6L, ACYP1, FAM193A, SMIM19, CHN1, NLN, IFI35, DEF6,
TDP2, RIPK1, MOXD1, KATNB1, NUDT17, ATP6V0A4, SP9, CACNA1D, GLRB, MN1, ZNF395, SIX2, RNF123, DENND11, CNST, GAB3, WDR33, GCC2, FUNDC1, OR51G1, PHETA1, SOD2, CHPF, GON4L, SAG,
IL11RA, ELOVL1, LOC100520991, NAPB, SMCP, NPAT, NEDD4, CD2BP2, MRPS35, CCDC137, TUB, FBXW8, A0A5G2QE41_PIG, LPCAT2, DNAAF8, MAN2C1, CMTR2, AK1, STX11, SRCIN1, ZW10, COL4A4, MEIS3, LOC102164650, NPHP3,
ARHGAP36, CAMKK1, TPMT, DCBLD1, CAPN3, MAP3K8, LMTK2, ABL1, LOC100738739, CDON, VIPR2, CUTC, PRDM5, EVI5L, LOC100513415, DIS3L2, PARP11, DLD, MMD, C15orf39, USB1, RBM12B, GDPD2, EMILIN1, SLC26A7,
PWP2, UTP14A, RNF157, HIRIP3, ZNF830, FAM171A2, GLI2, HMOX2, GOLGA2, ADORA3, CYP27A1, SEC31B, PFDN2, SUV39H1, PHKB, AASDHPPT, TMEM255B, TSSK4, LIN7B, TSPAN5, SMC1A, MAFK, PM20D2, NPFF, AMOTL2,
RFLNB, MAP2K6, ARID5A, USP12, PKIB, CHD1, NAGA, INTS6L, IL34, ABHD17C, LOC100519473, PDYN, EGLN2, RARS1, TMEM234, PRSS57, PTX3, ADPRS, NKX2-1, ZNF629, LSM11, TLL2, SBSPON, SCCPDH, GPN1,
GAREM2, ZNF365, PRDM10, ZNF839, RFC1, ATP1B2, FRZB, P2RY13, SLC49A3, ADAM21, ZNF280B, EPHA2, RHBDD1

Genes annotated directly: confidence 1, Array (4192):
A0A286ZS34_PIG, A0A287AX26_PIG, A0A287B5Q2_PIG, A0A287B6P1_PIG, A0A5G2QCF0_PIG, A0A5G2QDW9_PIG, A0A5G2QED1_PIG, A0A5G2QG23_PIG, A0A5G2R0J5_PIG, A0A5G2R0P8_PIG, A0A5G2RBJ3_PIG, A2M, AAGAB, AAK1, AAMP, AAR2, AARS1, AASDH, AATF, ABCA5, ABCA7, ABCA9, ABCB1, ABCB10, ABCB8,
ABCC1, ABCC10, ABCC3, ABCC5, ABCC9, ABCE1, ABCF3, ABCG5, ABHD12, ABHD13, ABHD14A, ABI1, ABI2, ABR, ABRAXAS2, ABTB3, ACAA2, ACACA, ACADL, ACADSB, ACADVL, ACAT2, ACBD3, ACBD5, ACER2,
ACER3, ACIN1, ACKR3, ACLY, ACO1, ACO2, ACOX1, ACOX2, ACP1, ACP2, ACP5, ACSL1, ACSL3, ACSL4, ACSS1, ACSS3, ACTG2, ACTL6A, ACTN1, ACTR1B, ACTR3, ACTR3B, ACTR8, ACVR1B, ACVR2A,
ACVR2B, ADAD1, ADAM12, ADAM19, ADAM22, ADAM9, ADAMTS10, ADAMTS13, ADAMTS15, ADAMTS2, ADAMTS20, ADAMTS6, ADAMTS9, ADAMTSL3, ADAMTSL4, ADAR, ADCK5, ADCY2, ADCY5, ADCY6, ADCY9, ADCYAP1R1, ADD1, ADGB, ADGRA3,
ADGRD1, ADGRE5, ADGRF5, ADGRG1, ADGRG6, ADGRL1, ADGRL3, ADH5, ADIPOR2, ADO, ADRA2A, ADSL, AEBP2, AFDN, AFF2, AFF4, AFG2A, AFTPH, AGA, AGAP1, AGK, AGL, AGO1, AGO2, AGO4,
AGPAT1, AGPAT2, AGPAT3, AGPAT4, AGPAT5, AGPS, AGT, AHCTF1, AHCYL1, AHCYL2, AHI1, AHNAK2, AHR, AIF1, AIFM2, AIG1, AK4, AKAP11, AKAP12, AKAP9, AKIRIN1, AKTIP, ALAS1, ALCAM, ALDH18A1,
ALDH1A2, ALDH1L2, ALDH2, ALDH6A1, ALDH9A1, ALDOC, ALG13, ALG3, ALG6, ALG8, ALKBH5, ALKBH6, ALMS1, ALOX5, ALPK1, AMD1, AMELX, AMFR, AMIGO1, AMOT, AMT, AMZ2, ANAPC1, ANAPC13, ANAPC16,
ANAPC2, ANAPC4, ANAPC7, ANGEL1, ANGPT2, ANGPTL2, ANGPTL7, ANK1, ANK2, ANK3, ANKFY1, ANKH, ANKIB1, ANKLE2, ANKRD10, ANKRD12, ANKRD13A, ANKRD13C, ANKRD16, ANKRD27, ANKRD28, ANKRD34C, ANKRD40, ANKRD44, ANKRD46,
ANKRD49, ANKRD50, ANKRD52, ANKRD6, ANKRD60, ANKS3, ANO10, ANO6, ANOS1-2, ANP32A, ANTXR2, ANXA1, ANXA4, ANXA6, ANXA7, AOPEP, AP1B1, AP1G1, AP1S2, AP2A1, AP2B1, AP2M1, AP3S2, AP4E1, AP5S1,
AP5Z1, APAF1, APBB2, APCDD1L, APH1A, APLF, APMAP, APOA1, APOA4, APOD, APOE, APPBP2, AQP5, ARAF, AREL1, ARF5, ARF6, ARFGEF1, ARFGEF3, ARFIP1, ARG2, ARGLU1, ARHGAP12, ARHGAP17, ARHGAP21,
ARHGAP25, ARHGAP29, ARHGAP31, ARHGAP32, ARHGAP42, ARHGAP6, ARHGEF16, ARHGEF17, ARHGEF2, ARHGEF25, ARHGEF26, ARHGEF3, ARHGEF6, ARID1A, ARID1B, ARID4A, ARID5B, ARIH2, ARL1, ARL2, ARL4A, ARL6, ARL6IP1, ARL8B, ARMC1,
ARMC9, ARMCX2, ARMCX3, ARMH3, ARNT, ARPC1A, ARPC1B, ARPC4, ARPC5, ARPC5L, ARPIN, ARRB2, ARSA, ARSJ, ARSL, ASAH1, ASAP1, ASAP2, ASAP3, ASB1, ASB3, ASB6, ASCC1, ASCC2, ASCC3,
ASH2L, ASNS, ASPDH, ASPH, ASPN, ASPNAT, ASTE1, ASXL1, ASXL2, ATAD1, ATAD2B, ATE1, ATF2, ATF3, ATF7, ATG13, ATG2B, ATG3, ATG5, ATG7, ATIC, ATL2, ATL3, ATN1, ATOSA,
ATP10D, ATP11C, ATP13A3, ATP1A4, ATP1B1, ATP1B3, ATP23, ATP2A3, ATP2B3, ATP2B4, ATP2C1, ATP5F1A, ATP5F1E, ATP5MC3, ATP5MF, ATP5PB, ATP5PO, ATP6AP2, ATP6V0A2, ATP6V0C, ATP6V0D1, ATP6V1A, ATP6V1B2, ATP6V1E1, ATP6V1G2,
ATP7A, ATP8A1, ATP8B1, ATP8B2, ATP9A, ATRAID, ATRN, ATRNL1, ATXN1L, ATXN3, ATXN7, ATXN7L1, AUH, AUP1, AUTS2, AVEN, AZI2, AZIN2, B3GALNT2, B4GALNT1, B4GALNT2, B4GALT5, B4GAT1, BABAM1, BABAM2,
BACE1, BACE2, BACH1, BACH2, BAG2, BAG5, BAIAP2, BAIAP2L2, BASP1, BAZ1A, BAZ2A, BBC3, BBLN, BCAP31, BCAT1, BCAT2, BCKDK, BCL11A, BCL11B, BCL2L1, BCL2L11, BCL2L13, BCL6, BCL6B, BCL9,
BCL9L, BCLAF3, BCR, BDP1, BECN1, BFAR, BHLHE41, BICC1, BICD2, BICRAL, BIN1, BLNK, BLOC1S2, BLTP1, BLTP3A, BLZF1, BMP1, BMP2K, BMP5, BMP7, BMS1, BNC2, BNIP2, BNIP3, BOD1,
BOD1L1, BPHL, BPNT1, BPNT2, BRCA1, BRD10, BRD3, BRD4, BRD7, BRI3BP, BRICD5, BRIX1, BRK1, BROX, BRPF1, BSCL2, BSDC1, BST1, BTAF1, BTBD1, BTBD9, BTD, BTG1, BTRC, BUD13,
BYSL, BZW2, C11orf52, C12orf4, C16orf58, C18orf25, C1D, C1GALT1, C1orf131, C1orf198, C1orf210, C1orf74, C1QA, C1QC, C1QL4, C1QTNF1, C1QTNF2, C2, C20orf194, C20orf27, C2CD2, C2CD5, C2orf76, C3, C4A,
C5orf24, C6orf89, C7orf25, C8orf37, C8orf82, CA10, CA11, CA5B, CAB39, CAB39L, CABCOCO1, CABIN1, CABLES1, CACNA2D1, CACNG4, CACNG8, CADM1, CALCOCO1, CALCOCO2, CALCR, CALCRL, CALD1, CALU, CAMK1D, CAMK2D,
CAMK2G, CAMKK2, CAMSAP1, CAMSAP2, CAND1, CAP2, CAPG, CAPN15, CAPN5, CAPN6, CAPN7, CAPRIN2, CAPZA1, CAPZA2, CARD10, CARF, CARM1, CARMIL1, CASC3, CASD1, CASP3, CASTOR1, CASZ1, CAVIN2, CAVIN3,
CBL, CBX5, CC2D2A, CCBE1, CCDC127, CCDC14, CCDC149, CCDC39, CCDC43, CCDC47, CCDC50, CCDC71L, CCDC82, CCDC88C, CCDC90B, CCDC93, CCDC97, CCHCR1, CCL19, CCL21, CCL5, CCN1, CCN3, CCNB1, CCNDBP1,
CCNG2, CCNH, CCNK, CCNL2, CCNT1, CCNY, CCPG1, CCRL2, CCT2, CCT3, CCT4, CCT5, CCT6A, CCT7, CCT8, CD109, CD1D, CD2, CD276, CD2AP, CD302, CD34, CD36, CD37, CD3D,
CD3G, CD4, CD44, CD53, CD58, CD59, CD63, CD68, CD79A, CD83, CD84, CD86, CD99L2, CDAN1, CDC14A, CDC25B, CDC26, CDC27, CDC42BPA, CDC42EP3, CDC42EP4, CDC42SE1, CDC5L, CDC7, CDCA7L,
CDCP1, CDH11, CDK10, CDK12, CDK13, CDK14, CDK16, CDK18, CDK19, CDK20, CDK2AP1, CDK5RAP2, CDK5RAP3, CDK6, CDK7, CDK9, CDKL5, CDKN1B, CDKN2A, CDKN2AIP, CDKN2B, CDS1, CEBPA, CEBPD, CEBPG,
CELF2, CELSR1, CENATAC, CENPI, CENPM, CENPW, CEP164, CEP192, CEP295, CEP350, CEP68, CEP85, CEP89, CEP95, CERS2, CERS5, CERS6, CETN2, CFAP65, CFH, CFI, CGNL1, CH25H, CHAD, CHCHD2,
CHCHD3, CHD2, CHD4, CHD6, CHD8, CHGA, CHI3L1, CHIC2, CHL1, CHMP2A, CHMP2B, CHMP3, CHMP4A, CHMP4B, CHMP5, CHN2, CHODL, CHORDC1, CHPF2, CHPT1, CHST11, CHST15, CHST2, CHST3, CHSY1,
CHUK, CHURC1, CIAO1, CIART, CIC, CIDEB, CILK1, CINP, CITED1, CIZ1, CKB, CKMT1A, CLASP2, CLCA2, CLCN3, CLDN11, CLDN3, CLDN4, CLDN5, CLDN8, CLEC14A, CLEC16A, CLEC2D, CLEC3B, CLIP1,
CLIP4, CLK1, CLK2, CLMP, CLN6, CLN8, CLNS1A, CLPB, CLPTM1, CLPX, CLTC, CLU, CLUH, CMAH, CMAS, CMBL, CMIP, CMKLR1, CMPK1, CNDP1, CNDP2, CNIH1, CNKSR3, CNNM2, CNNM3,
CNOT11, CNOT2, CNOT3, CNOT4, CNOT6L, CNOT7, CNOT8, CNOT9, CNPPD1, CNPY2, CNRIP1, CNTF, CNTFR, CNTLN, CNTN1, CNTN4, COA4, COBLL1, COG1, COG2, COG4, COG6, COG7, COG8, COL11A2,
COL12A1, COL18A1, COL21A1, COL22A1, COL2A1, COL4A6, COMMD1, COMMD4, COMT, COPB2, COPG2, COPS2, COPS3, COPS4, COPS5, COPZ1, COQ2, COQ4, COQ5, COQ6, CORO1C, CORO2B, CORO6, COX10, COX4I1,
COX5A, COX5B, COX6B1, COX7A1, COX7C, CP, CPD, CPE, CPEB2, CPEB3, CPEB4, CPED1, CPLANE1, CPLX1, CPPED1, CPSF3, CPSF6, CPT1B, CPXM1, CPXM2, CRABP2, CRADD, CRAMP1, CRAT, CRB2,
CRBN, CREB1, CREB3L2, CREB5, CREBBP, CREBRF, CREBZF, CREG1, CREM, CRHR1, CRISP3, CRISPLD1, CRISPLD2, CRKL, CRLF3, CRNN, CRTAC1, CRTC2, CRYAB, CRYBB3, CRYBG1, CRYGN, CRYL1, CRYZL1, CSDC2,
CSF1, CSF2RB, CSF3R, CSGALNACT2, CSMD1, CSNK1G1, CSNK2A2, CSPG4, CSRNP3, CSRP2, CSTF1, CSTF2T, CSTF3, CTDNEP1, CTDSP2, CTF1, CTIF, CTNS, CTPS2, CTRC, CTSA, CTSO, CTSS, CTSV, CTSZ,
CTTNBP2NL, CUEDC2, CUL1, CUL3, CUL7, CUTA, CUX2, CWC22, CWC25, CWF19L1, CWF19L2, CXADR, CXCL16, CXXC1, CYB561, CYB5A, CYB5R1, CYBB, CYFIP2, CYGB, CYP2A19, CYP2J34, CYP3A22, CYP4B1, CYP51A1,
CYP7B1, CYSRT1, CYTH1, CYTH2, CYTH4, CZIB, DAAM1, DAAM2, DAB1, DAB2IP, DACH1, DACT1, DACT2, DAG1, DAGLA, DBP, DBT, DCAF1, DCAF12, DCAF17, DCAF6, DCAF8, DCAKD, DCHS1, DCP1B,
DCT, DCTD, DCTN1, DCTN2, DCTN5, DCTPP1, DCUN1D3, DCUN1D5, DDAH1, DDHD1, DDHD2, DDIT3, DDX1, DDX10, DDX18, DDX21, DDX28, DDX3X, DDX42, DDX50, DDX60, DECR1, DEF8, DEK, DELE1,
DENND10, DENND1A, DENND1B, DENND2C, DENND2D, DENND4A, DENND4C, DENND5A, DENND6A, DENR, DEPDC5, DERL1, DES, DESI1, DESI2, DET1, DGCR8, DGKA, DGKD, DGKH, DGKQ, DGUOK, DHDDS, DHRS7, DHX15,
DHX16, DHX32, DHX35, DHX37, DHX57, DIABLO, DIAPH2, DICER1, DIMT1, DIO2, DIP2B, DIP2C, DIPK1B, DIPK2B, DISP1, DIXDC1, DLAT, DLC1, DLG2, DLGAP2, DLGAP4, DLK2, DLL1, DMTF1, DMXL2,
DNAJA1, DNAJA4, DNAJB11, DNAJB2, DNAJB5, DNAJB9, DNAJC1, DNAJC10, DNAJC13, DNAJC14, DNAJC3, DNAJC8, DNASE1L1, DNHD1, DNM3, DNMBP, DNTTIP2, DOC2A, DOCK1, DOCK10, DOCK7, DOCK8, DOCK9, DONSON, DOP1A,
DPAGT1, DPCD, DPH5, DPP10, DPP4, DPP7, DPP8, DPP9, DPT, DPY19L3, DPYD, DPYSL2, DR1, DRG1, DROSHA, DSG2, DSG3, DSPP, DST, DTD1, DTNA, DTNB, DUOX1, DUOX2, DUOXA1,
DUSP1, DUSP11, DUSP12, DUSP16, DUSP18, DVL1, DXO, DYNC1LI2, DYNC2H1, DYNLL2, DYRK1B, E2F4, EBF3, ECE1, ECH1, ECHDC1, ECHDC2, ECI2, ECM1, ECPAS, ECRG4, EDC3, EDC4, EDEM3, EDF1,
EDNRA, EDNRB, EDRF1, EED, EEF1AKMT3, EEF1D, EEF2, EEFSEC, EFCAB14, EFEMP1, EFHD1, EFL1, EFNA1, EFNB2, EFR3A, EFS, EFTUD2, EGFL8, EGLN1, EGLN3, EHBP1, EHD1, EHD4, EHF, EHHADH,
EHMT2, EID1, EIF1, EIF1AD, EIF1AY, EIF1B, EIF2B1, EIF2B5, EIF3A, EIF3D, EIF3E, EIF3I, EIF3J, EIF4A2, EIF4A3, EIF4E, EIF4E3, EIF4EBP1, EIF4G1, EIF5B, ELF1, ELF2, ELF3, ELF4, ELL,
ELL2, ELMO2, ELOA, ELOB, ELP2, ELP3, EMC1, EMC10, EMCN, EMG1, EMILIN3, EML4, EMP3, EMSY, EN2, ENAH, ENDOD1, ENG, ENO1, ENOPH1, ENOSF1, ENPP2, ENSA, ENTPD4, ENTPD6,
ENTPD7, ENTREP1, EP300, EP400, EPB41, EPB41L2, EPC1, EPC2, EPDR1, EPHA4, EPHA5, EPHB2, EPHB3, EPHB4, EPHX1, EPHX2, EPS8, ERAL1, ERBB4, ERC1, ERCC6L2, ERCC8, ERFE, ERG, ERGIC1,
ERGIC3, ERH, ERI3, ERLEC1, ERLIN2, ERMAP, ERMP1, ERO1A, ERP29, ESCO1, ESF1, ESRP1, ESS2, ESYT1, ESYT2, ETFA, ETFB, ETFDH, ETS1, ETS2, ETV3, EXD2, EXD3, EXOC5, EXOC6B,
EXOC7, EXOSC10, EXOSC4, EXOSC6, EXOSC8, EXOSC9, EXPH5, EXT1, EXTL3, EYA2, EYA3, EZH1, EZR, F10, F1RHI4_PIG, F1RIK6_PIG, F1RJS7_PIG, F1RNZ2_PIG, F1RW79_PIG, F1RXG7_PIG, F1S501_PIG, F1S7L1_PIG, F1SCQ0_PIG, F1SDC8_PIG, F1STV2_PIG,
F2RL2, F8, F8A1, FAABTP, FADS6, FAF1, FAH, FAIM2, FAM102A, FAM114A1, FAM120A, FAM120B, FAM120C, FAM135A, FAM13A, FAM13C, FAM168A, FAM171A1, FAM174B, FAM177B, FAM185A, FAM204A, FAM20B, FAM3B, FAM3C,
FAM53B, FAM76A, FAM89A, FAM8A1, FANK1, FAP, FAR1, FAR2, FARP1, FARSB, FASTKD4, FAT2, FAT3, FAXC, FAXDC2, FBH1, FBLN2, FBRSL1, FBXL19, FBXL3, FBXL4, FBXL5, FBXO11, FBXO17, FBXO28,
FBXO3, FBXO32, FBXO33, FBXO42, FBXO8, FBXO9, FBXW11, FBXW4, FBXW5, FCER1G, FCF1, FCGR2B, FCHO2, FCHSD2, FCN1, FCN2, FDFT1, FEN1, FEZ2, FGD1, FGD3, FGD4, FGD6, FGF23, FGFR1,
FGFR1OP2, FH, FHIP1B, FHL3, FHOD3, FICD, FIGLA, FIP1L1, FITM2, FJX1, FKBP14, FKBP15, FKBP4, FKBP5, FLRT2, FLT1, FMNL2, FMO1, FMR1, FNBP1, FNBP1L, FNDC3A, FOXA1, FOXJ3, FOXN2,
FOXN4, FOXO4, FOXP2, FOXP3, FOXP4, FOXQ1, FPGS, FRAS1, FRMD4A, FRMD4B, FRRS1, FSCN1, FST, FUCA1, FUCA2, FUNDC2, FURIN, FUS, FUT8, FXR1, FXYD5, FXYD7, FYRD1, FYTTD1, FZD10,
FZD4, FZD5, FZD6, FZD7, GAB2, GABARAPL2, GABBR1, GAK, GAL3ST1, GALK2, GALM, GALNS, GALNT1, GALNT10, GALNT11, GALNT18, GALNT2, GALNT7, GALR3, GALT, GAMT, GAN, GANC, GAP43, GARRE1,
GARS1, GART, GAS2L3, GAS6, GASK1A, GATA3, GATAD1, GATAD2B, GATC, GATM, GBA1, GBA2, GBF1, GCN1, GDAP2, GDF10, GDI2, GEMIN5, GFAP, GFPT1, GFRA1, GFUS, GGA1, GGA2, GGCX,
GGTA1, GHITM, GHR, GHRHR, GID8, GIGYF1, GIGYF2, GINM1, GIT1, GIT2, GK, GLB1L, GLCCI1, GLCE, GLIPR1, GLIPR2, GLIS2, GLIS3, GLO1, GLRX5, GLS, GLT8D2, GLUD1, GLUL, GLYCTK,
GLYR1, GM2A, GMDS, GMFB, GMPPA, GNA12, GNAI1, GNAI3, GNB2, GNB5, GNG10, GNL2, GNL3L, GNPTAB, GNPTG, GOLGA1, GOLGA3, GOLGA4, GOLIM4, GOLM1, GOLM2, GOPC, GORAB, GORASP1, GORASP2,
GOSR2, GP1BB, GPAA1, GPANK1, GPATCH2, GPATCH2L, GPBP1, GPBP1L1, GPC1, GPC3, GPD2, GPER1, GPHN, GPR107, GPR137B, GPR155, GPR15LG, GPR180, GPR87, GPRASP3, GPRIN1, GPS2, GPT2, GPX4, GPX7,
GPX8, GRAMD1A, GRAMD1C, GRAMD2A, GRAMD4, GRB2, GREM1, GRHL2, GRIA3, GRIFIN, GRIN2C, GRIPAP1, GRK3, GRK5, GRN, GRSF1, GSG1L, GSK3A, GSPT1, GSR, GSTA4, GSTK1, GSTO1, GTF2A1, GTF2B,
GTF2E2, GTF2I, GTF2IRD1, GTF3C4, GTPBP1, GUCA2B, GUCY1B1, GULP1, GXYLT2, GYG1, GYPC, GYS1, GZMB, H2AC12, H2AC20, H2AC21, H2AW, H2AZ1, HABP4, HACE1, HADHA, HAMP, HAND2, HAS1, HAS2,
HAUS6, HBB, HBS1L, HCCS, HCFC1R1, HCFC2, HCN3, HDAC2, HDAC4, HDAC5, HDAC6, HDAC7, HDAC9, HDDC3, HDGF, HDGFL3, HDHD2, HEATR1, HEATR5A, HEATR5B, HEBP1, HEBP2, HECA, HECTD1, HELB,
HELLS, HELZ, HERC1, HERC2, HERC4, HES7, HEXA, HEXD, HEXIM1, HEXIM2, HEYL, HGSNAT, HHAT, HHEX, HHIP, HIBADH, HIC2, HIF1AN, HIGD2A, HINT1, HIP1, HIP1R, HIPK4, HIRA, HIVEP2,
HLCS, HLF, HM13, HMG20A, HMGB1, HMGCS1, HMGN3, HMGXB4, HNF4A, HNRNPA2B1, HNRNPAB, HNRNPC, HNRNPD, HNRNPDL, HNRNPH3, HOOK3, HOPX, HOXA10, HOXA9, HOXD10, HOXD13, HOXD8, HP, HP1BP3, HPGD,
HPS1, HPS3, HPSE, HPSE2, HR, HRH4, HS1BP3, HS2ST1, HS6ST1, HS6ST2, HSD11B1, HSD17B10, HSD17B12, HSD17B4, HSDL1, HSDL2, HSF2BP, HSF4, HSPA13, HSPB8, HSPD1, HSPE1, HSPG2, HSPH1, HTR7,
HUS1, HYCC1, HYCC2, HYI, I3L9Z6_PIG, I3LKY7_PIG, I3LLG5_PIG, IAH1, IARS1, IARS2, IBTK, ICA1L, ICE1, ID4, IDE, IDH3A, IDH3B, IDH3G, IFI30, IFI44, IFIT2, IFNA1, IFRD1, IFT122, IFT172,
IFT46, IFT52, IFT88, IGF2R, IGFBP2, IGFBP4, IGFBP6, IGSF10, IGSF3, IGSF9, IKBIP, IKBKB, IKBKE, IKZF4, IKZF5, IL17B, IL17D, IL17F, IL17RA, IL17RD, IL1R1, IL4R, ILDR1, ILK, IMMT,
ING2, ING3, ING4, INHA, INIP, INO80, INPP4A, INPP4B, INPP5A, INPP5F, INPP5J, INPP5K, INPPL1, INSIG1, INTS12, INTS14, INTS3, INTS6, INTS7, INTS8, INTS9, INVS, IP6K1, IPO11, IPO13,
IPO8, IPO9, IQCE, IQSEC1, IRAG1, IRAK1, IRAK3, IRAK4, IREB2, IRF2, IRF3, IRF6, IRF9, IRS1, IRX3, ISG15, ISL1, ISLR, ISM1, ITGA1, ITGA10, ITGA3, ITGA5, ITGA6, ITGA8,
ITGA9, ITGAV, ITGB1, ITGB1BP1, ITGB2, ITGB4, ITGB5, ITGBL1, ITIH5, ITPA, ITPK1, ITPR3, ITPRIP, ITSN1, ITSN2, IVD, IVNS1ABP, JADE2, JAG2, JAM3, JCAD, JMJD8, JPH4, JPT1, JPT2,
JTB, K7GKB8_PIG, K7GNK3_PIG, K7GSB8_PIG, KALRN, KANK1, KANSL1, KANSL2, KANSL3, KAT14, KAT6A, KAT6B, KAT7, KATNA1, KATNAL1, KCNC2, KCNC3, KCND2, KCNE5, KCNIP2, KCNJ15, KCNJ2, KCNJ8, KCNK1, KCNMA1,
KCNMB1, KCNN3, KCNN4, KCNQ4, KCP, KCTD1, KCTD12, KCTD2, KCTD20, KCTD3, KCTD9, KDELR1, KDELR3, KDM1A, KDM2A, KDM4A, KDM4C, KDM5A, KDM5B, KDM5C, KDM6A, KDM7A, KDR, KHDC4, KIAA0930,
KIAA1549, KIAA1671, KIF13B, KIF16B, KIF1B, KIF21B, KIF2A, KIF5B, KIF7, KIFAP3, KIT, KITLG, KIZ, KLF12, KLF13, KLF4, KLF6, KLF7, KLHDC10, KLHL18, KLHL22, KLHL42, KLHL5, KLHL9, KMO,
KMT2D, KPNA3, KPNB1, KPTN, KRAS, KREMEN1, KRT8, KRTCAP3, KSR1, KTI12, KYAT3, KYNU, LACC1, LAMA2-2, LAMA3, LAMA4, LAMB1, LAMB2, LAMP1, LAMTOR1, LAMTOR3, LAMTOR4, LAMTOR5, LANCL2, LARP4,
LARP4B, LAS1L, LATS1, LCAT, LCP1, LDAH, LDB1, LDB2, LDLRAD3, LDLRAP1, LEMD3, LEPROT, LGALS1, LGALS7, LGALS9, LGI1, LHB-2, LHFPL1, LHFPL4, LHPP, LIAS, LIFR, LIG3, LIMCH1, LIMD1,
LIMK2, LIMS1, LIN7C, LINGO1, LIPA, LIPE, LMAN1, LMBR1, LMBRD2, LMF2, LMNA, LMO3, LMO4-2, LNPK, LNX2, LOC100152428, LOC100152710, LOC100152940, LOC100153205, LOC100153340, LOC100153366, LOC100153468, LOC100153598, LOC100153719, LOC100154042,
LOC100154128, LOC100154179, LOC100154182, LOC100154323, LOC100154757, LOC100154979, LOC100155572, LOC100156664, LOC100156766, LOC100157018, LOC100157508, LOC100157785, LOC100157955, LOC100511937, LOC100512195, LOC100512210, LOC100513346, LOC100513517, LOC100513868, LOC100515348, LOC100515534, LOC100515837, LOC100517129, LOC100518170, LOC100520042,
LOC100521140, LOC100521562, LOC100521688, LOC100522569, LOC100522887, LOC100523079, LOC100523244, LOC100524144, LOC100524431, LOC100524508, LOC100524855, LOC100525318, LOC100525350, LOC100620277, LOC100621521, LOC100622590, LOC100622780, LOC100623255, LOC100624131, LOC100624152, LOC100624329, LOC100624648, LOC100625810, LOC100626318, LOC100627167,
LOC100736566, LOC100736710, LOC100737265, LOC100738642, LOC100739499, LOC102158693, LOC102159861, LOC102161654, LOC102162486, LOC102164547, LOC102165149, LOC102165849, LOC102166678, LOC102167001, LOC106504189, LOC106506400, LOC110257159, LOC110257935, LOC110258131, LOC110258323, LOC110258620, LOC110258642, LOC110259080, LOC110259162, LOC396787,
LONP2, LOX, LPAR4, LPGAT1, LPIN3, LPP, LRATD2, LRCH1, LRCH2, LRCH3, LRCH4, LRIG1, LRIG2, LRIG3, LRP10, LRPAP1, LRPPRC, LRR1, LRRC1, LRRC20, LRRC27, LRRC40, LRRC41, LRRC45, LRRC47,
LRRC57, LRRC58, LRRC8A, LRRFIP1, LRRIQ4, LRRK1, LRRK2, LRRN4, LRTM2, LRWD1, LSAMP, LSG1, LSM1, LSM14A, LSM2, LSM6, LSMEM2, LTA, LTBP2, LTBR, LTN1, LUC7L, LUC7L3, LXN, LYPLA1,
LYST, LYVE1, LYZL6, LZIC, LZTFL1, LZTS1, LZTS2, M6PR, MACC1, MAD2L1BP, MADCAM1, MADD, MAGI3, MAGT1, MAK16, MALT1, MAML2, MAMLD1, MAN1A1, MAN1A2, MAN2A2, MANBAL, MANEA, MAP1B, MAP1LC3B,
MAP2, MAP2K4, MAP3K2, MAP3K20, MAP3K21, MAP3K3, MAP3K7, MAP3K9, MAP4K3, MAP4K4, MAPK14, MAPK1IP1L, MAPK8, MAPKAPK2, MAPKAPK3, MAPKAPK5, MAPKBP1, MARCHF5, MARCHF6, MARCKS, MARK4, MARVELD3, MAST4, MATN2, MATN4,
MAU2, MAVS, MAZ, MBD2, MBD5, MBD6, MBIP, MBNL3, MBOAT2, MBP, MBTD1, MBTPS1, MBTPS2, MCAT, MCCC2, MCFD2, MCL1, MCM3AP, MCM8, MCMBP, MCOLN2, MCTP2, MCU, MDK, MDM2,
MDM4, MDN1, MECOM, MECP2, MED1, MED12, MED12L, MED14, MED15, MED17, MED23, MED9, MEF2D, MEGF6, MEGF9, MEIS2, MEOX2, MESD, MESP2, METAP1, METAP2, METTL16, METTL25, METTL3, METTL6,
METTL9, MEX3A, MFAP2, MFAP5, MFGE8, MFNG, MFSD11, MFSD6, MFSD8, MGAT4A, MGAT5, MGMT, MGRN1, MIA3, MICAL2, MICAL3, MICU1, MID2, MIEF1, MIEN1, MIER3, MIF, MIF4GD, MIMS2, MINDY1,
MINPP1, MIOS, MIR105-1, MIR1224, MIR124A-2, MIR130B, MIR133B, MIR1343, MIR149, MIR181A-1, MIR181B-2, MIR182, MIR185, MIR195, MIR210, MIR212, MIR214, MIR23A, MIR23B, MIR27A, MIR30D, MIR320, MIR326, MIR338, MIR342,
MIR370, MIR383, MIR505, MIR7-2, MIR874, MIR935, MIS18BP1, MITF, MKKS, MKNK1, MKRN1, MLF2, MLLT3, MLXIP, MME, MMP14, MMP15, MMP7, MMS19, MMUT, MNAT1, MNDA, MOB1B, MON2, MORC2,
MORC3, MORF4L2, MORN4, MOSPD1, MOSPD2, MOSPD3, MPDU1, MPDZ, MPHOSPH9, MPP7, MPPE1, MPZL2, MPZL3, MRAP2, MRAS, MRC1, MRC2, MROH1, MRPL18, MRPL3, MRPL38, MRPL39, MRPL45, MRPL47, MRPL48,
MRPL49, MRPL52, MRPL53, MRPS15, MRPS18A, MRPS2, MRPS21, MRPS22, MRPS24, MRPS26, MRPS6, MRRF, MRTFA, MSANTD2, MSH4, MSI2, MSL1, MSL2, MSMO1, MSRB3, MST1R, MSX1, MTA3, MTARC2, MTCH1,
MTDH, MTF1, MTFR1L, MTHFD1, MTHFD2L, MTHFR, MTIF2, MTMR1, MTMR2, MTMR3, MTMR7, MTMR9, MTO1, MTR, MTREX, MTSS1, MTSS2, MTUS1, MUC20, MX1, MXD1, MXD4, MXI1, MYBL1, MYBL2

Identifier: BTO:0000405
Parent terms: is a external male genital organ
